Set: Macrophage Blood Mouse
Species: Mus musculus
Database: Enrichr library CellMarker 2024
Set type: marker genes of a cell type
Resource: http://bio-bigdata.hrbmu.edu.cn/CellMarker/

Genes (27):
Vsig4, Timd4, Cd14, Gzma, Cd5l, Htra1, Marco, Apoe, Mertk, Mfge8, Atp6v0d2, Itgam, Gata6, Basp1, C3, Ms4a4a, Cd80, Fcer1g, Bst2, Csf1r, Cd86, Cd74, S100a4, Cd79b, Chpt1,
Vcam1, Cd68
